Gene list: protein-dna complex
Species: Homo sapiens
Database: Harmonizome dataset COMPARTMENTS Text-mining Protein Localization Evidence Scores
Description: A macromolecular complex containing both protein and DNA molecules. (Gene Ontology, GO_0032993)
Set type: cellular component
Association: protein-cellular component associations from automated text-mining of biomedical literature
Measurement: association by text-mining

Genes (976):
H2AC19, H2AC18, H2AC20, H3-3B, H3-3A, H3-7, H4C9, H4C11, H4C12, H4C15, H4C4, H4C5, H4C6, H4C1, H4C2, H4C3, H4C14, H4C8, H4C13, H4C16, H2AB2, H2AB1, H2AC8, H2AC4, H2AZ2,
MACROH2A1, MACROH2A2, H2AC17, H2AC14, H2AC7, H2AJ, H2AC12, H2AC11, SMARCA4, TRIM21, CDC6, MCM7, RPA2, MCM2, TINF2, TERF1, POT1, PCNA, SMARCA2, TOP1, ATM, RAD51, STN1, RPA1, RFC1,
XPA, RFC4, CD4, RFC5, RFC3, RFC2, TP53, H2BC1, HMGN1, H2BC26, H2BC18, CDC45, H2BC9, H2BC5, H2BC7, H2BC4, RAD52, PRKDC, CDT1, H2AX, CHEK1, H2AZ1, HMGN2, CENPA, GMNN,
ATR, CHD1, HDAC9, DNA2, LIG1, FEN1, NFIC, HJURP, NFIX, EXO1, FOS, HMGB1, WRN, SMARCA5, KAT2B, TERT, ATRIP, H3C14, H3C13, H3C15, PARP1, NFIB, HDAC1, TBP, NFIA,
CDK2, PRIM1, MCM10, HMGB2, ZNF35, MRE11, JUN, PTMS, CREB1, CASP3, RPA3, DNMT3B, HSPA4, SMARCA1, MCM6, HMGN5, IFNB1, CDC7, DNASE1, LGALS4, DNAH8, RO60, HMGB3, KAT2A, TIPIN,
XRCC6, SETD2, CTC1, DBF4, GTF3A, CREBBP, ERVW-1, XPC, NR3C1, RAD50, MMUT, H3-5, WDHD1, SRCAP, LIG4, SMARCAL1, SUPT6H, LIG3, H1-1, SNRNP70, PURB, MCM3, CENPC, CENPN, SSB,
TOP3A, ERCC5, SSRP1, UNG, RECQL4, CCR5, RPS6KA5, RECQL, HDAC2, HLA-DRB1, SSBP1, CLSPN, SP1, CENPS, RBBP4, RPA4, DMWD, CIITA, CENPT, MGAM, MECP2, CHAF1A, KAT7, DDB1, EP400,
BRCA1, DNTT, CDKN1A, RAD9A, GTF2B, MYB, TERF2, RFX1, SPSB3, HMGN3, NBR2, ARL17B, IRF3, MCM4, TOPBP1, SLBP, CENPH, POLI, MSH2, PLAT, HABP2, BANF1, IL24, DNMT1, CENPB,
TNF, ESR1, PRC1, H1-2, MLH1, RMI1, RFX5, ERCC1, RAD17, ERCC4, BRCA2, HNMT, TAF8, MCM5, H1-5, NOP10, NF1, H3C6, H3C10, H3C3, NABP2, LRWD1, KAT5, CTCF, CDH4,
DNMT3A, SP6, POU2F1, GTF3C1, SMARCB1, DKC1, TICAM2, BAX, NHP2, RAD23B, H3C1, RFXAP, TCF3, SP100, EP300, CASK, ZNF474, RTEL1, ETS1, CBX5, NFYB, DNASE1L3, H1-4, BAZ1A, KLK3,
BAZ1B, MRC1, CD79A, NFE2, KDM1A, MCM9, YY1, H1-10, TIMELESS, DHFR, MCMBP, GLB1, BRIP1, NTHL1, AICDA, DOT1L, LMNB2, HRAS, HDAC3, TENT4A, H1-6, BLM, ODC1, BDP1, CDK1,
REL, MCAT, ORC3, TGFB1, ANXA5, SLK, SMARCC1, CBX3, KRAS, BCKDHB, JUND, HSPG2, LEF1, IRF1, XAB2, TTF1, USF1, RCOR1, EZH2, SETD1A, HNRNPA1, PGR, MCM8, UPRT, IL2,
MEAF6, RFXANK, BPTF, IL6, PRKN, PRDM9, ACKR1, ATRX, AR, ING4, MN1, RNF4, FOXA1, DNPH1, TNKS, ARID2, CSF2, RAD18, STAT3, HAT1, MYC, H1-3, DFFB, NFKBIA, CENPW,
CDKN2A, CLPX, ATAD5, KLF1, CSN1S1, RNF168, FAM120C, ALB, IRF7, RNF8, REV1, SLC5A5, TADA2A, INS, CHD4, HMGA1, NUCLEOLIN, TP53BP1, HDAC8, PARG, NBN, CECR2, RFWD3, ACD, GATA4,
ASXL1, HBE1, CEBPD, STRA13, CD40LG, GALK1, FOXM1, ING1, RCOR2, POLD1, GTF2H4, VDR, POLL, IL1B, BCL2, PHF8, SLX4, SPTB, GSTA3, GSTA2, GSTA4, SUV39H1, ARID1A, GSTA1, RB1,
POLH, HLTF, RAD54B, AKT1, PLOD1, IFNA1, HUS1, TFPI, APOBEC3G, SIRT1, TIMM8B, UBP1, SERTAD3, HELB, MDC1, NFYA, MDM2, NLRC5, WDR5, POLD3, CD46, H3C8, H3C11, H3C7, H3C12,
RAG1, H3C4, H3C2, SSBP3, RAG2, RCOR3, DCAF4, RBPMS2, CHRAC1, CD34, YY2, CASP8, TRRAP, EGR1, GP2, CARM1, FBXW7, RELA, RMI2, KDM2A, SGK2, ARPP21, AASDHPPT, HLA-B, PRAMEF10,
FOXA2, POU2F2, BRD2, SRF, DDB2, NAP1L1, SET, SRC, PTOV1, KBTBD11, JADE3, H2AB3, HP1BP3, TAT, XRCC1, HDAC5, FANCD2, NKX2-1, CTCFL, APOH, TAL1, TMEM11, SRY, HNRNPDL, PPAN,
NFAT5, BRD4, PHF12, PLG, EN1, ASPH, RUNX1, PIF1, BGLAP, DLX5, ALPG, ALPL, PTGS2, ALPP, PMS1, SPO11, APCS, MSH6, XRCC4, HOXA13, ELP3, ATXN7, HNRNPC, FGF4, TRAC,
EGFR, IRF2, BRPF1, CXADR, ZNF202, GINS4, GATA2, TLR9, SLC71A1, HLA-DQB1, DNMT3L, PSCA, SDHAF2, RNASEH1, SPSB4, CD58, CARD17P, SIRT2, OGG1, CHD3, ERCC2, PRPH, CUX1, CDK9, ME3,
PRMT1, TOP2B, CREM, USP16, AADACL3, H1-0, WDR83, USB1, NAP1L4, MSL3, EDF1, REV3L, GADD45A, DFFA, SBF1, ADH6, BMI1, SS18L1, TFF1, NEIL1, ATPAF1, TAF3, JADE1, CETN1, HLX,
GRIK5, TYMS, POLB, PHF10, RRM1, CEBPB, CRP, JDP2, GTF2F1, TNFSF10, RNF20, GTF2I, RPAIN, CDK4, SETD3, KMT2A, TLK1, PDGFB, MPO, FASLG, ISG15, DEFB127, JADE2, ZSCAN26, FOSL1,
NPTN, HLA-DPB1, MYBL2, PBRM1, TLE3, BAZ2A, WIPF2, RLIM, CASP9, CHD6, REST, CDC25A, HNF4A, ZNF830, MNT, FBXO10, ETV4, HOXA9, MMP10, CHD7, GATA3, IGHV3-30, PADI4, AFP, EED,
CLCA4, HNF1A, HLA-DQA1, IFNA21, ASF1A, TYR, PRKACB, HOXC11, EN2, KRT19, ING5, ZKSCAN7, DCUN1D1, PRM2, SCGB1A1, CCND1, SUPT5H, GAS1, OAS3, SMARCC2, ZC3HAV1, HDAC4, ZBTB32, GPR62, ZNF77,
PRSS50, C9orf78, HSF1, KDM5C, SMARCAD1, JPT1, YEATS4, STAT1, CAV2, CLCA2, SIRT6, CHRFAM7A, COPRS, BOLL, ZNF827, MTRF1, DHH, ZSCAN4, PINX1, CGGBP1, TERF2IP, TICRR, TRIP6, STAG1, HMBOX1,
RNASEH2B, TPSG1, USP7, GNL3, LPP, ZC3H12D, SMG6, GNL3L, GINS2, USP22, DDX39A, FRMD6, AIFM3, ZNF384, TNKS2, SMN1, IGH, COPS2, MRI1, SIAH2, SMG1, SNW1, DERA, SLC17A5, SMN2,
LINS1, NEIL2, NCOA4, KLF11, TFR2, UBIAD1, UBR5, CPSF3, NABP1, MAP2K5, DLX1, SIAH1, UPF1, RPAP1, KCTD5, HSPBP1, NAA50, TPP1, MSH4, OR13H1, SPAG11A, KLHL7, SUN1, MUS81, OR10R2,
SPAG11B, FANCF, RECQL5, SPATA22, MLH3, CAPN10, ANXA2, SUB1, TRH, MON1A, EPGN, PIR, RRH, BCAS2, HFM1, GPR132, LDB1, CDA, HELQ, MAPK7, USP1, TCTA, E2F1, UXT, A2M,
SHPRH, PALB2, IFNA17, NPLOC4, IL17C, SSBP2, FUBP3, PRKACG, SERTAD1, KMT5A, DTYMK, FANCI, ATF1, HLA-DOA, APEX2, YBX1, HLA-DMB, BTNL2, NANS, UIMC1, POLM, TSHR, PDGFA, PTPN13, PPP2R3B,
KLHL12, PRTN3, PRPF38A, CETN2, IFI16, PLRG1, MX1, POLN, HAUS3, NOC3L, PSMD14, NLRP5, LRRFIP1, ANKRA2, GCG, GTF2IRD1, CALR, MAX, DCTD, IFNA2, IRF5, CA6, RAB4B, SKP1, FBXO5,
TLX3, F8A2, F8A1, IGF1R, DTL, SLC49A4, RET, CRX, MAP3K1, NIPBL, TLX1, PRKACA, IRF4, SFTPB, TRAF3, SH2D3A, PLK1, HMGA2, HOXC8, RETREG1, CYB5R3, NECTIN1, HPD, CALM3, CALM2,
CASP7, CALM1, TEN1, CREB5, GP5, TWNK, ARR3, GPR75, CCNG1, HSPA9, CCND3, TAF1L, MMS22L, SOX2, HNRNPA2B1, WAC, LHX2, SMC3, TBK1, CUL4A, MCRIP2, HOXD11, QPCT, PTPN21, ATP1B1,
CENPV, FOLH1, NOG, PTPRK, CPS1, XPR1, GADD45G, ADA2, NECTIN4, UBA7, CD53, TONSL, CCNA2, RORC, NPRL3, APOBEC3C, FOXP3, PTEN, IFIT1, GCAT, CRLF1, CARTPT, CHST14, GDE1, ATOH1,
TCF7, FLT3LG, SOX6, LRIG2, MMP11, HOXD13, GPANK1, SPI1, SPG7, MGME1, FGF1, APPBP2, HOXC13, S100A6, PLXNA1, SOCS3, SHKBP1, SIM2, STAT6, BMP4, TAF1, CD209, CDK7, PSEN2, TSPO,
TTK, LACTB, WDR11, CCNE2, PPP4R2, PHC1, MKRN3, JMJD6, MEX3D, RNF169, CENPL, LDB3, CXCL11, GADD45B, TRIM24, CENPQ, NPM3, KAT8, HMGCR, OCM, BRD1, BCL7C, LRIG3, HNRNPUL1, HUWE1,
MRGPRD, NCOR1, RPL23, PRMT2, IRS1, PRM1, H2BW1, CCDC88A, PPP1R15A, ATAD3C, IL23A, SYCP1, SUPT7L, ING3, OCM2, ACTR3B, AK7, HOXB4, HPX, IL11, LCT, PIM1, STK38, ZW10, PLAU,
MTA1, MSH3, MDK, SPACA5, HBZ, ICAM1, KDM7A, NRAS, SCN10A, RPAP3, CDKN1B, C4A, SIN3B, PGC, CHD5, SLC38A2, ASH2L, CUL3, ADAT2, SSNA1, TXN, SENP6, RCC1, DSCC1, DPF3,
PPP1R10, HLA-G, NIPSNAP3B, POLG2, PASK, RARS1, MORC3, APOBEC3F, MX2, KRT18, MTM1, SERPING1, DDX19B, USF2, GCH1, ESCO1, RAD51D, RPL39, TNFRSF1B, RBBP8, DCAF1, ALX4, ZNF24, CES1, ARNT,
STK39, CCR3, PML, HLA-C, RIGI, SIN3A, HES5, TPH1, PIAS3, CENPU, MIR93, WNT9A, GLI3, DBT, NTPCR, IL10, GCOM1, OGA, IGF1, NCOA1, SUPT4H1, FST, CSN2, CDR2, SRSF1,
ACTR8
